# Brain GaMG BTO:0004860 GAMG R1

Organism: Homo sapiens
Source: Enrichr library ProteomicsDB 2020
Set type: proteins with high abundance in a cell line or tissue by mass spectrometry
Resource: https://www.proteomicsdb.org/

Genes (376):
MMAB GABARAPL1 PRKAB1 CD68 EPHA2 ERCC6 KRTCAP2 DHCR24 CTSD TNRC18 SLC61A1 ITGA3 ARFRP1 SLC41A3 TBX3 MPDZ SPPL2B ITPR3 GNPDA1 SNX14 KIFAP3 DSTN ATP1B1 FZD6 C1GALT1C1
MELK LIPA BCOR ERGIC2 WLS PDHB ST7 EIF6 GPN2 RBKS CD44 AP2A2 DUSP3 SAP30L MAVS MCTS1 GNB2 LPIN1 SYPL1 PLXNA1 GLIPR1 GLT8D1 SMAD3 ZBTB2 PTGFRN
GABARAP KATNAL1 CD151 ARL4C TDRD7 CASZ1 YIF1B NPC1 SERPINB6 SENP6 PHF12 POFUT2 PEX5 FAAP100 NDEL1 ZFPL1 TMTC3 KATNAL2 ARSL CTSL SYNJ2 GOLT1B RPS4X ADAM9 PXK
P4HA2 NDRG3 TNS3 CAV2 LSS APOBEC3B FAM120C AFF1 PICALM CCPG1 LATS1 FILIP1L SEC61B SLC38A9 ADAT1 P4HTM CAP2 NDFIP1 NSDHL ATP2B4 ATP6AP2 SDC2 SLC75A1 NEU1 WBP2
SYNPO HRAS MVK PON2 RNF13 TLE1 NNMT EHD2 MEST RTTN SH3BP4 CD59 HACD3 VANGL1 CLN3 RNF149 TRIM14 B4GALT7 MT-ND1 ARHGAP31 HYCC1 MMP14 ACOT9 PRUNE2 ACSL4
IL18R1 HSPB8 ARHGAP39 IL6ST L1CAM DOLPP1 P3H1 GPX8 GNA12 P3H2 LARP6 IGFBP7 AP2B1 SRI CDH13 PRKAG2 ERAP2 CAV1 COL6A2 FLNA CPA4 MPZL1 VPS26A DNAJC16 CLTC
MOXD1 UBE2H TPRG1L ZDHHC17 TMEM237 MTX3 TTC21B AGPAT4 CNN3 SYNC ATP13A3 EML1 C5orf15 ITM2B DAPK3 STXBP1 HCFC2 PALS1 CLCN7 TRERF1 HINT2 NRBP1 REEP3 AKR1B1 OSBPL5
DTNB ACAT2 SNX7 VPS29 PDLIM7 CSPP1 DDX3X ATP9A STBD1 GDI1 SLC38A2 UGCG LYST IFITM3 THY1 ANO10 PCYOX1 CAPZA2 KPNA6 ARRDC1 PPM1H DPY19L1 UAP1L1 FADS3 VCP
ITGB8 SCAMP1 SNTB2 LAMP2 PDLIM4 MICAL2 STT3A FAM114A1 MYL6 STEAP3 PHAF1 NT5DC3 FADS2 ENG ECE1 SARAF AFAP1L2 MAN2B2 GALNT10 AXL APOBEC3C FLNB PDGFRB TUBB4B TOR1B
CEP164 SPPL2A SREBF2 CNTNAP1 PHLDB2 SMPD1 YES1 PLOD1 DHCR7 FCER1G ACOT8 RANBP6 EDIL3 ALG2 EPDR1 TRIO EPHB2 SURF4 KANK2 SLC12A9 LZTFL1 CUL7 TECR ME3 SNX9
TIMP3 B2M WFS1 COMMD9 SLC25A35 TRIM47 AMZ2 SNX33 FAM32A BARD1 NME2P1 EPC1 RUFY2 CUL4B ASB9 GNG12 CEP41 PLAU MANSC1 PHF21A VPS35 COL6A3 TSPAN4 CADM1 EBP
MICALL2 RTN4 GCLM MVP TNRC6C TMEM123 GBA1 COL5A1 IQGAP1 ATRN SLC35B3 LMTK2 GNAI2 SLC35F3 EIF4A2 CD81 SIK2 HERC4 DOCK1 WDR47 MYOF CHST14 EGFR P2RX4 NPTN
PANK3 SEMA3C APMAP ABHD12 ATP6AP1 GNA11 ESYT1 AHNAK2 BIRC2 KIRREL1 TUBAL3 ACSL3 PLXNA3 DYNLT3 POLI MSMO1 PTPRG RPL26L1 RAB31 PPP2R3A CNRIP1 LOXL2 SPG21 ENTPD6 SRGAP1
ATP1B3 SEC61G SLC5A3 MYADM CTSB ZBTB25 SHPRH EMC9 NMT2 CD63 VAT1 GSTM4 GPNMB FAR1 PANX1 NCEH1 RNF14 TIMP2 PLBD2 TMEM59 AHR SBF2 TUBB2A TMUB2 AP5S1
C11orf68 GSTM3 NBEAL1 CBFA2T2 LAMB1 TMED7 PTPRK RMDN2 GNAO1 RRAS EMD CTSA PRDX5 IPO13 GTF2IRD1 DAGLB PIGG SSR4 SERINC3 REST TRAM2 TMEM50A MGST1 ZFYVE9 ARHGEF17
PSMF1
